Organism: Homo sapiens
Source: DSigDB
Evidence: text mining of abstracts

Genes named with it (3):
- CYP2C8 (cytochrome P450 family 2 subfamily C member 8): PMID 22166891, 21356216, 21356216, 24160757, 24160757, 24160757
- OPN1LW (opsin 1, long wave sensitive): PMID 22285315, 23146820, 21727996, 23280038, 24160757
- WASF2 (WASP family member 2): PMID 21677094, 23954944, 24202191, 23806358, 21727996, 23280038

Compound: cannabinol
